Organism: Homo sapiens
Source: Comparative Toxicogenomics Database

Marker or mechanism genes (8):
- ALB (albumin): PMID 1556257
- CALB2 (calbindin 2): PMID 19578012
- CRYAA (crystallin alpha A): PMID 19578012, 21850155
- CRYBB2 (crystallin beta B2): PMID 19578012, 21850155
- HSPA9 (heat shock protein family A (Hsp70) member 9): PMID 21850155
- RBP3 (retinol binding protein 3): PMID 21850155
- SAG (S-antigen visual arrestin): PMID 8407215
- SOD2 (superoxide dismutase 2): PMID 19578012, 21850155

Therapeutic target genes (1):
- SERPINF1 (serpin family F member 1): PMID 19553628

Disease: Uveitis
Identifier: MESH:D014605
